Gene list: 15308545-Table4
Species: Homo sapiens
Database: Harmonizome dataset GeneSigDB Published Gene Signatures
Study: PMID:15308545
Link: http://genesigdb.org/genesigdb/signaturedetail.jsp?signatureId=15308545-Table4
Set type: PubMedID
Association: gene-PubMedID associations by PubMedID of publication reporting gene signature
Measurement: association by data aggregation

Genes (17):
- AGER (advanced glycosylation end-product specific receptor)
- APLP1 (amyloid beta precursor like protein 1)
- ARSA (arylsulfatase A)
- CHGA (chromogranin A)
- CP (ceruloplasmin)
- CTSZ (cathepsin Z)
- INSM1 (INSM transcriptional repressor 1)
- ISL1 (ISL LIM homeobox 1)
- KRT5 (keratin 5)
- PTPRN (protein tyrosine phosphatase receptor type N)
- SCG2 (secretogranin II)
- SCG5 (secretogranin V)
- SCGN (secretagogin, EF-hand calcium binding protein)
- SLC8A2 (solute carrier family 8 member A2)
- SNAP25 (synaptosome associated protein 25)
- SV2A (synaptic vesicle glycoprotein 2A)
- TP63 (tumor protein p63)
